# Absent outer dynein arms

Organism: Homo sapiens
Source: Human Phenotype Ontology gene annotations

Absence of the outer dynein arms of respiratory motile cilia, which normally are situated outside of the peripheral microtubules of motile cilia. This feature is usually appreciated by electron microscopy.

Genes with this phenotype in their diseases (9):
- CFAP298 (cilia and flagella associated protein 298): primary ciliary dyskinesia 26 (OMIM:615500)
- DNAAF1 (dynein axonemal assembly factor 1): primary ciliary dyskinesia 13 (OMIM:613193, 8/8)
- DNAAF5 (dynein axonemal assembly factor 5): primary ciliary dyskinesia 18 (OMIM:614874, 9/9)
- DNAH9 (dynein axonemal heavy chain 9): ciliary dyskinesia, primary, 40 (OMIM:618300, 1/1)
- DNAI1 (dynein axonemal intermediate chain 1): primary ciliary dyskinesia 1 (OMIM:244400, 1/1)
- DNAI2 (dynein axonemal intermediate chain 2): primary ciliary dyskinesia 9 (OMIM:612444, 5/5)
- DNAL1 (dynein axonemal light chain 1): primary ciliary dyskinesia 16 (OMIM:614017, 3/3)
- ODAD1 (outer dynein arm docking complex subunit 1): primary ciliary dyskinesia 20 (OMIM:615067, 2/2)
- ODAD3 (outer dynein arm docking complex subunit 3): primary ciliary dyskinesia 30 (OMIM:616037)

Further genes annotated to more specific terms (5):
- DNAAF3 (dynein axonemal assembly factor 3)
- DNAAF11 (dynein axonemal assembly factor 11)
- TTC12 (tetratricopeptide repeat domain 12)
- CFAP300 (cilia and flagella associated protein 300)
- ZMYND10 (zinc finger MYND-type containing 10)

Identifier: HP:0012256
Parent terms: is a Absent/shortened dynein arms
Child terms with annotated genes: Absent inner and outer dynein arms (5)
